Organism: Mus musculus
Source: miEAA, GO Annotations indirect mature

microRNAs (76):
- mmu-let-7b-5p
- mmu-miR-105
- mmu-miR-1187
- mmu-miR-124-3p
- mmu-miR-1264-3p
- mmu-miR-128-3p
- mmu-miR-129-1-3p
- mmu-miR-129-2-3p
- mmu-miR-136-5p
- mmu-miR-150-5p
- mmu-miR-15a-5p
- mmu-miR-181a-5p
- mmu-miR-181b-5p
- mmu-miR-1896
- mmu-miR-1905
- mmu-miR-190a-5p
- mmu-miR-1983
- mmu-miR-1b-3p
- mmu-miR-200c-3p
- mmu-miR-204-5p
- mmu-miR-211-5p
- mmu-miR-27a-3p
- mmu-miR-27b-3p
- mmu-miR-291a-3p
- mmu-miR-294-3p
- mmu-miR-295-3p
- mmu-miR-297a-5p
- mmu-miR-297b-5p
- mmu-miR-297c-5p
- mmu-miR-301b-3p
- mmu-miR-302a-3p
- mmu-miR-302b-3p
- mmu-miR-302d-3p
- mmu-miR-3062-5p
- mmu-miR-3064-5p
- mmu-miR-3085-3p
- mmu-miR-3087-3p
- mmu-miR-3097-3p
- mmu-miR-3097-5p
- mmu-miR-3110-5p
- mmu-miR-327
- mmu-miR-329-3p
- mmu-miR-340-5p
- mmu-miR-343
- mmu-miR-344d-3p
- mmu-miR-344e-3p
- mmu-miR-3470b
- mmu-miR-3473d
- mmu-miR-34b-5p
- mmu-miR-362-3p
- mmu-miR-362-5p
- mmu-miR-410-3p
- mmu-miR-412-3p
- mmu-miR-466a-5p
- mmu-miR-466d-5p
- mmu-miR-466e-5p
- mmu-miR-466i-5p
- mmu-miR-466k
- mmu-miR-466l-5p
- mmu-miR-466p-5p
- mmu-miR-471-3p
- mmu-miR-5125
- mmu-miR-5127
- mmu-miR-539-5p
- mmu-miR-541-5p
- mmu-miR-544-5p
- mmu-miR-654-3p
- mmu-miR-667-3p
- mmu-miR-674-5p
- mmu-miR-703
- mmu-miR-706
- mmu-miR-717
- mmu-miR-758-3p
- mmu-miR-7b-5p
- mmu-miR-875-3p
- mmu-miR-881-3p

microRNA set: response to pain (GO:0048265)
